Gene set: irritable bowel syndrome
Species: Homo sapiens
Database: Harmonizome dataset DISEASES Text-mining Gene-Disease Association Evidence Scores
Description: A syndrome that is a functional bowel disorder characterized by chronic abdominal pain, discomfort, bloating, and alteration of bowel habits in the absence of any detectable organic cause. (Human Disease Ontology, DOID_9778)
Set type: disease
Association: gene-disease associations from automated text-mining of biomedical literature
Measurement: association by text-mining

Genes (219):
HTR3A SLC6A4 CRH CCK LCT GUCY2C NPR1 CRHR1 TRPV1 TAC1 TPH1 MLN KLB HTR3E ATP12A ATP4A LTF ITM2B OCLN HTR3D F2RL1 TNFSF15 HTR3B TACR2 PYY
TACR1 FGF19 PARM1 HTR4 TJP1 CCKAR GNB3 SST CHGA CD79A FGFR4 NPS FOS VPS72 ASIC3 CRHR2 VIP UBASH3B UCN UCN3 P2RX3 P2RY4 S100A12 ARHGAP42 CNR1
ADRA2A AQP8 HTR1A KCNQ4 MLNR CLCN2 MPO KCNQ5 CLDN1 HTR3C CRP POMC TRPA1 BHLHE22 IL1B GHRL GPR161 IL10 UCN2 FAF2 NXPH1 OPRL1 HRH4 OR2H2 TRPV4
FAAH AQP10 GAST GPBAR1 P2RX2 OR2B2 NPY NGF ADRB3 CCKBR OPRM1 SLC10A2 NHERF4 PPIG ATP5PF CD3E TMEM131 CYP2C9 PPY C4BPA CALCA CLDN7 TLR4 CELA1 CNOT2
CELA3B TNF CAPN8 GUCA2B CCR9 NAV2 TACR3 AVPR2 TLR8 SLCO6A1 CCL16 PROKR1 PNOC ACADS TNFRSF17 TJP2 CGN ITGB7 MPDZ MED28 PDYN STYK1 ALB SP6 PDIA3
NR1H4 PNN GRIN2B S100A10 MARK4 ASIC1 HNRNPF SCG3 NLRP6 NR3C1 LRP5 IFIT3 SV2A PROK2 IL6 TLR5 CTSC NUCB2 PRLH CD4 CXCL8 GCG DEFB4A BDNF NTS
GNAT1 TRPM8 MADCAM1 COMT RBBP9 PRDX6 TRPM5 DNAJC16 NR1D1 PXDN APOLD1 PRRC2A MYLK3 HRH2 RPSA TLR6 ATAD3C ANO7L1 SHKBP1 MEFV CYP11B1 MGP CTSS FABP6 GABRE
FAM131C MYLK ENTPD5 CBS CYP2D7 CBR1 CYP2D6 CARS1 SP9 TARBP2 IGHE SERPINB5 PDCD4 TRPV3 GLO1 IDO1 TNFSF12 TLR9 TLR2 CSN1S1 UBD SPAG7 PTGS2 FICD GNPTAB
ADCY1 P2RX4 ARHGEF1 LY96 GIP CLDN4 LCN2 TRPC4 P2RX1 TLR7 GAN MIR21 KCNA2 TLR1 MGLL GNRH1 PRKCZ TAGLN TRPM6
